Disease: X-linked spondyloepimetaphyseal dysplasia
Species: Mus musculus
Database: Alliance of Genome Resources disease annotations
Description: A spondyloepimetaphyseal dysplasia that has material basis in hemizygous mutation in BGN on chromosome Xq28.
Identifier: DOID:0112150
Synonyms: SEMDX; SEMD, X-Linked
Parent terms: is a X-linked recessive disease; is a spondyloepimetaphyseal dysplasia
Evidence codes: IEA electronic annotation

Associated genes (1):
- Bgn (biglycan): implicated via orthology, IEA based on BGN (Hsa)
